regulation of neuronal synaptic plasticity
Xenopus laevis, Gene Ontology annotations

A process that modulates neuronal synaptic plasticity, the ability of neuronal synapses to change as circumstances require. They may alter function, such as increasing or decreasing their sensitivity, or they may increase or decrease in actual numbers.

Identifier: GO:0048168
Parent terms: is a regulation of synaptic plasticity
Aspect: biological process
Evidence codes: IEA electronic annotation

Genes annotated directly (2):
- nsmf.S (NMDA receptor synaptonuclear signaling and neuronal migration factor S homeolog): acts upstream of or within, IEA
- nsmf.L (NMDA receptor synaptonuclear signaling and neuronal migration factor L homeolog): acts upstream of or within, IEA
